oas1
Homo sapiens, Harmonizome dataset GeneRIF Biological Term Annotations

2'-5'-oligoadenylate synthetase 1, 40/46kDa. This gene encodes a member of the 2-5A synthetase family, essential proteins involved in the innate immune response to viral infection. The encoded protein is induced by interferons and uses adenosine triphosphate in 2'-specific nucleotidyl transfer reactions to synthesize 2',5'-oligoadenylates (2-5As). These molecules activate latent RNase L, which results in viral RNA degradation and the inhibition of viral replication. The three known members of this gene family are located in a cluster on chromosome 12. Mutations in this gene have been associated with host susceptibility to viral infection. Alternatively spliced transcript variants encoding different isoforms have been described. [provided by RefSeq, Jul 2008] (NCBI Entrez Gene Database, 4938)

Set type: biological term
Association: gene-biological term associations from literature-supported statements describing functions of genes
Measurement: association by literature curation

Genes (7):
- RNASEL (ribonuclease L)
- OAS1 (2'-5'-oligoadenylate synthetase 1)
- HECTD4 (HECT domain E3 ubiquitin protein ligase 4)
- MX1 (MX dynamin like GTPase 1)
- IFNL3 (interferon lambda 3)
- OAS3 (2'-5'-oligoadenylate synthetase 3)
- MYL2 (myosin light chain 2)
